GO term: positive regulation of G protein-coupled receptor internalization
Species: Bos taurus
Database: Gene Ontology annotations
Description: Any process that activates or increases the frequency, rate or extent of G protein-coupled receptor internalization.
Identifier: GO:1904022
Synonyms: positive regulation of G-protein coupled receptor internalization; up regulation of G-protein coupled receptor internalization; up-regulation of G-protein coupled receptor internalization; upregulation of G-protein coupled receptor internalization
Parent terms: is a positive regulation of receptor internalization; is a regulation of G protein-coupled receptor internalization
Regulates: positively regulates G protein-coupled receptor internalization
Aspect: biological process
Evidence codes: IEA electronic annotation; ISS sequence or structural similarity

Genes annotated directly (1):
- APLN (apelin): involved in, ISS; IEA
